Organism: Homo sapiens
Source: miEAA, GO Annotations indirect mature

microRNAs (324):
hsa-let-7b-5p, hsa-let-7d-5p, hsa-miR-1-3p, hsa-miR-10a-5p, hsa-miR-1178-5p, hsa-miR-1183, hsa-miR-1185-5p, hsa-miR-1199-3p, hsa-miR-1206, hsa-miR-1207-5p, hsa-miR-122-5p, hsa-miR-1229-3p, hsa-miR-1233-5p, hsa-miR-124-3p, hsa-miR-125a-3p, hsa-miR-1277-5p, hsa-miR-128-3p, hsa-miR-1289, hsa-miR-129-5p, hsa-miR-1292-5p, hsa-miR-1294, hsa-miR-1304-5p, hsa-miR-130a-3p, hsa-miR-130b-3p, hsa-miR-130b-5p,
hsa-miR-1321, hsa-miR-140-5p, hsa-miR-142-3p, hsa-miR-145-5p, hsa-miR-146a-5p, hsa-miR-147a, hsa-miR-148a-3p, hsa-miR-148b-3p, hsa-miR-150-5p, hsa-miR-152-3p, hsa-miR-153-3p, hsa-miR-155-5p, hsa-miR-16-5p, hsa-miR-182-5p, hsa-miR-1827, hsa-miR-183-5p, hsa-miR-18a-3p, hsa-miR-18a-5p, hsa-miR-18b-5p, hsa-miR-1908-3p, hsa-miR-190a-3p, hsa-miR-1910-3p, hsa-miR-192-3p, hsa-miR-192-5p, hsa-miR-196a-3p,
hsa-miR-196a-5p, hsa-miR-196b-5p, hsa-miR-19a-3p, hsa-miR-19b-3p, hsa-miR-203a-3p, hsa-miR-203a-5p, hsa-miR-203b-3p, hsa-miR-2110, hsa-miR-2115-3p, hsa-miR-2116-3p, hsa-miR-214-5p, hsa-miR-215-5p, hsa-miR-216a-3p, hsa-miR-216a-5p, hsa-miR-218-5p, hsa-miR-219a-1-3p, hsa-miR-221-5p, hsa-miR-223-3p, hsa-miR-224-5p, hsa-miR-24-3p, hsa-miR-2467-3p, hsa-miR-25-3p, hsa-miR-2682-5p, hsa-miR-26b-5p, hsa-miR-300,
hsa-miR-301a-3p, hsa-miR-301b-3p, hsa-miR-3074-3p, hsa-miR-30c-1-3p, hsa-miR-30c-2-3p, hsa-miR-31-5p, hsa-miR-3115, hsa-miR-3135b, hsa-miR-3137, hsa-miR-3152-5p, hsa-miR-3162-3p, hsa-miR-3174, hsa-miR-3176, hsa-miR-3192-5p, hsa-miR-3198, hsa-miR-32-5p, hsa-miR-329-3p, hsa-miR-331-3p, hsa-miR-335-5p, hsa-miR-339-5p, hsa-miR-34a-5p, hsa-miR-34b-3p, hsa-miR-34b-5p, hsa-miR-34c-5p, hsa-miR-3605-5p,
hsa-miR-3606-5p, hsa-miR-361-5p, hsa-miR-3612, hsa-miR-362-3p, hsa-miR-3620-3p, hsa-miR-363-3p, hsa-miR-3650, hsa-miR-3652, hsa-miR-3666, hsa-miR-367-3p, hsa-miR-3672, hsa-miR-3674, hsa-miR-3679-5p, hsa-miR-3681-3p, hsa-miR-377-5p, hsa-miR-378a-5p, hsa-miR-381-3p, hsa-miR-3907, hsa-miR-3909, hsa-miR-3911, hsa-miR-3922-3p, hsa-miR-3934-3p, hsa-miR-3934-5p, hsa-miR-3941, hsa-miR-3945,
hsa-miR-4252, hsa-miR-4253, hsa-miR-4257, hsa-miR-4270, hsa-miR-4271, hsa-miR-4287, hsa-miR-4290, hsa-miR-4294, hsa-miR-4295, hsa-miR-4309, hsa-miR-431-5p, hsa-miR-4311, hsa-miR-4316, hsa-miR-4325, hsa-miR-4430, hsa-miR-4441, hsa-miR-4446-3p, hsa-miR-4446-5p, hsa-miR-4469, hsa-miR-4471, hsa-miR-4494, hsa-miR-449c-5p, hsa-miR-450a-5p, hsa-miR-4510, hsa-miR-4524a-3p,
hsa-miR-4524b-3p, hsa-miR-4534, hsa-miR-4537, hsa-miR-454-3p, hsa-miR-455-3p, hsa-miR-4638-5p, hsa-miR-4649-5p, hsa-miR-4654, hsa-miR-4656, hsa-miR-4668-5p, hsa-miR-4685-3p, hsa-miR-4693-5p, hsa-miR-4700-3p, hsa-miR-4713-5p, hsa-miR-4725-3p, hsa-miR-4731-5p, hsa-miR-4735-3p, hsa-miR-4739, hsa-miR-4753-3p, hsa-miR-4755-5p, hsa-miR-4756-5p, hsa-miR-4757-5p, hsa-miR-4763-3p, hsa-miR-4769-5p, hsa-miR-4777-3p,
hsa-miR-4789-3p, hsa-miR-4789-5p, hsa-miR-4797-5p, hsa-miR-4802-3p, hsa-miR-486-3p, hsa-miR-486-5p, hsa-miR-490-3p, hsa-miR-490-5p, hsa-miR-493-3p, hsa-miR-494-3p, hsa-miR-499b-5p, hsa-miR-5006-3p, hsa-miR-5007-5p, hsa-miR-5009-3p, hsa-miR-500a-5p, hsa-miR-500b-3p, hsa-miR-501-5p, hsa-miR-5011-5p, hsa-miR-503-3p, hsa-miR-503-5p, hsa-miR-504-3p, hsa-miR-512-3p, hsa-miR-5189-3p, hsa-miR-518a-5p, hsa-miR-527,
hsa-miR-532-3p, hsa-miR-548au-3p, hsa-miR-548av-3p, hsa-miR-548g-3p, hsa-miR-552-3p, hsa-miR-5589-5p, hsa-miR-5681a, hsa-miR-5691, hsa-miR-5694, hsa-miR-5698, hsa-miR-571, hsa-miR-603, hsa-miR-605-5p, hsa-miR-6073, hsa-miR-6086, hsa-miR-6124, hsa-miR-6127, hsa-miR-6129, hsa-miR-6130, hsa-miR-6132, hsa-miR-6133, hsa-miR-615-3p, hsa-miR-619-5p, hsa-miR-624-3p, hsa-miR-640,
hsa-miR-644a, hsa-miR-6499-3p, hsa-miR-650, hsa-miR-6506-5p, hsa-miR-6511a-3p, hsa-miR-6511a-5p, hsa-miR-6511b-3p, hsa-miR-6514-5p, hsa-miR-6516-5p, hsa-miR-653-5p, hsa-miR-6721-5p, hsa-miR-6729-5p, hsa-miR-6731-5p, hsa-miR-6734-3p, hsa-miR-6735-3p, hsa-miR-6736-3p, hsa-miR-6741-3p, hsa-miR-6744-3p, hsa-miR-6748-3p, hsa-miR-6748-5p, hsa-miR-6749-3p, hsa-miR-6751-5p, hsa-miR-6752-3p, hsa-miR-6752-5p, hsa-miR-6753-5p,
hsa-miR-6754-5p, hsa-miR-6758-5p, hsa-miR-6759-5p, hsa-miR-6760-5p, hsa-miR-6765-5p, hsa-miR-6778-3p, hsa-miR-6778-5p, hsa-miR-6780b-5p, hsa-miR-6784-3p, hsa-miR-6784-5p, hsa-miR-6787-3p, hsa-miR-6788-5p, hsa-miR-6790-3p, hsa-miR-6793-5p, hsa-miR-6795-3p, hsa-miR-6801-3p, hsa-miR-6802-3p, hsa-miR-6803-5p, hsa-miR-6805-3p, hsa-miR-6807-5p, hsa-miR-6810-3p, hsa-miR-6817-3p, hsa-miR-6818-3p, hsa-miR-6821-3p, hsa-miR-6826-3p,
hsa-miR-6835-5p, hsa-miR-6836-3p, hsa-miR-6836-5p, hsa-miR-6842-5p, hsa-miR-6852-3p, hsa-miR-6853-5p, hsa-miR-6854-5p, hsa-miR-6856-5p, hsa-miR-6862-3p, hsa-miR-6862-5p, hsa-miR-6864-3p, hsa-miR-6865-3p, hsa-miR-6867-3p, hsa-miR-6867-5p, hsa-miR-6870-5p, hsa-miR-6873-3p, hsa-miR-6873-5p, hsa-miR-6878-3p, hsa-miR-6878-5p, hsa-miR-6882-3p, hsa-miR-6886-3p, hsa-miR-6887-3p, hsa-miR-6892-3p, hsa-miR-6894-3p, hsa-miR-7-5p,
hsa-miR-7110-3p, hsa-miR-7110-5p, hsa-miR-7113-3p, hsa-miR-7113-5p, hsa-miR-7158-3p, hsa-miR-744-5p, hsa-miR-759, hsa-miR-764, hsa-miR-7848-3p, hsa-miR-7851-3p, hsa-miR-8055, hsa-miR-8059, hsa-miR-8073, hsa-miR-8082, hsa-miR-8085, hsa-miR-8485, hsa-miR-876-3p, hsa-miR-9-5p, hsa-miR-924, hsa-miR-92a-3p, hsa-miR-92b-3p, hsa-miR-93-5p, hsa-miR-938, hsa-miR-942-3p

microRNA set: response to type II interferon (GO:0034341)
